# decreased mitotic index

Organism: Mus musculus (genes given as human orthologs)
Source: Harmonizome dataset MPO Gene-Phenotype Associations
Set type: phenotype
Association: gene-phenotype associations from phenotyping studies of knockout mice
Measurement: association by various assays depending on phenotype

decreased number of cells in G2/M phase (Mammalian Phenotype Ontology, MP_0004759)

Genes (7):
ATR, EGR1, GADD45A, MIF, PRICKLE1, TSG101, YWHAE

Link: http://www.informatics.jax.org/searches/Phat.cgi?id=MP:0004759
